Organism: Macaca mulatta
Source: Gene Ontology annotations
Aspect: biological process
Evidence codes: IEA electronic annotation

Genes annotated directly: involved in, IEA (9):
- GATA3 (GATA binding protein 3)
- IL1RAP (interleukin 1 receptor accessory protein)
- IL33 (interleukin 33)
- IL4 (interleukin 4)
- IRF4 (interferon regulatory factor 4)
- MAMU-E (major histocompatibility complex, class I, E)
- PRKCZ (protein kinase C zeta)
- RARA (retinoic acid receptor alpha)
- SPHK2 (sphingosine kinase 2)

GO term: positive regulation of interleukin-13 production
Any process that activates or increases the frequency, rate, or extent of interleukin-13 production.
Identifier: GO:0032736
Synonyms: positive regulation of IL-13 production; up regulation of interleukin-13 production; up-regulation of interleukin-13 production; upregulation of interleukin-13 production
Parent terms: is a positive regulation of cytokine production; is a regulation of interleukin-13 production
Regulates: positively regulates interleukin-13 production
